Organism: Homo sapiens
Source: CellMarker 2.0
Tissue: Uterus
Condition: Cervical cancer

Marker genes (4):
- EGFL7 (EGF like domain multiple 7): experiment (PMID 33996252)
- PECAM1 (platelet and endothelial cell adhesion molecule 1): experiment (PMID 33996252)
- EMCN (endomucin): experiment (PMID 33996252)
- VMF: experiment (PMID 33996252)

Cell type: Endothelial cell, Uterus, Cervical cancer
Cell Ontology: CL:0000115
Papers: Single-cell transcriptomics reveals the landscape of intra-tumoral heterogeneity and transcriptional activities of ECs in CC. Molecular therapy. Nucleic acids 2021 (PMID 33996252)
